# FOXC2 (forkhead box C2)

Organism: Homo sapiens
Source: ChEA3, ARCHS4 co-expression library
Content: the 300 genes whose expression follows the factor's most closely across public RNA-seq samples

Co-expressed genes (300):
FN1, BGN, LTBP2, LOXL2, CRIM1, SERPINE1, ITGA5, CAVIN1, EHD2, TRAM2, PXDN, LOXL1, FOXL1, CKAP4, COL4A2, SYDE1, TPM4, TAGLN, CCN2, FKBP10, LOX, FOXD1, COL5A1, EFEMP2, SERPINH1,
FBN1, AFAP1, VEGFC, ACTN1, FSTL1, CAV1, ENG, LAMB1, THBS1, ITGB1, MICAL2, IGFBP7, ITGA11, RCN3, BMP1, CALD1, CALU, SPARC, PLOD1, COL1A1, P3H3, FHL2, FRMD6, EXT1, CCN1,
MYOF, EFEMP1, LAMC1, HHIP, LGALS1, FBLIM1, PARVA, NTN4, CDH11, PDLIM7, MRC2, GNG12, TUBB6, ECE1, ZNF469, HSPG2, TGFB1I1, GPX8, VASN, SCARF2, COL4A1, ARSJ, CDH13, MXRA8, CLIC4,
AMOTL2, MYH9, WNT5B, DLC1, RAI14, STC2, BCAR1, KIRREL1, MMP2, MARVELD1, NID2, COL6A1, FERMT2, CD151, CREB3L1, PXDC1, MYL9, MMP14, LTBP1, NT5E, NIBAN2, PALM2AKAP2, MYO1C, TIMP2, RRAS,
CLMP, FAM114A1, LATS2, ITGBL1, CD59, ADAMTSL1, TNFRSF10D, CCDC80, GALNT2, KDELR3, GALNT10, SNAI2, VIM, SMTN, RHOC, SHC1, TGFBI, COL6A3, TPM2, PVR, CDH5, NGF, PRSS23, COL6A2, CDC42EP1,
RAB11FIP5, SLC12A4, CHPF2, COL8A1, LAMB2, DDR2, ANXA2, HEG1, ROBO4, SCARA3, ADAM9, APCDD1L, ABL1, PCOLCE, ADGRA2, MEGF6, GAS6, FGF5, VWF, PTPN14, EMILIN1, PROCR, PEAR1, MCAM, ADAMTS7,
POSTN, NDST1, SH3BP4, NID1, IGFBP4, CAPN2, PLOD2, LAMA4, FLNA, COL1A2, ADAMTS12, FZD2, ITGB5, EVC, PDGFRB, WDR1, CSRP1, GPC1, ABI3BP, SH3GL1, CHST3, TNFRSF12A, INHBA, GLIS2, TAX1BP3,
ITGAV, CD248, ACTN4, ISLR, NNMT, RPS6KA2, HDLBP, SMAD3, AKT1S1, PALLD, HTR1B, FAM43A, EPHA2, FKBP9, GPR176, FSCN1, TBX18, FSTL3, CLEC14A, COL5A2, GREM1, WNT5A, SEC61A1, BMP6, NR2F2,
COX7BP1, SH3PXD2A, JCAD, PCDHGB5, GBE1, SIX1, FGFRL1, SEPTIN11, LMO7, MSRB3, MARCHF4, PLXND1, TSPAN4, MT2A, SEMA3F, ALDH1L2, DCBLD1, PDCD1LG2, SORBS3, KANK2, VWFP1, SMAD6, PTX3, VCL, SELENON,
ECSCR, ARHGAP23, ABCD1P5, MXRA7, ADAMTS1, COL13A1, FOSL1, MEDAG, SELENOM, TEAD1, ARHGEF17, SSR3, CCND1, CD109, DAPK3, CBX3P9, S100A16, OSMR, IFNWP19, MFGE8, ACVRL1, EPS8, ADAMTS2, ITGA3, COL16A1,
GLIS1, SRPX, DAB2, IKBIP, ANKRD52, ACTA2, PRKACG, TIE1, PPFIBP1, NFIC, CAVIN3, PHLDA3, THBS2, AXL, PRRX1, RRBP1, WWTR1, THSD4, SLC39A13, TMEM184B, P3H1, INF2, SRPX2, PLSCR4, RCN1,
TRIP6, MRGPRF, DKK3, TRIO, ANTXR1, SKI, NRP1, COPZ2, TGFB2, PPP1R14B, SSC5D, LY6K, DNAJB4, SLC39A7, ADGRL4, TLN1, SPOCD1, P4HA2, FGF6, LARP6, EVA1A, RAB23, FOXS1, IL11, TWIST1
